# androstenedione

Organism: Homo sapiens
Source: DSigDB
Evidence: ChEMBL activity

Targets (1):
- HSD17B10 (hydroxysteroid 17-beta dehydrogenase 10): Potency 25118.9 nM
